# embryonic digestive tract development

Organism: Caenorhabditis elegans
Source: Gene Ontology annotations
Aspect: biological process
Evidence codes: IGI genetic interaction; IMP mutant phenotype

The process whose specific outcome is the progression of the gut over time, from its formation to the mature structure during embryonic development. The gut is the region of the digestive tract extending from the beginning of the intestines to the anus.

Genes annotated directly (5):
- rsa-2 (Regulator of spindle assembly protein 2): involved in, IGI with skn-1 PMID:25819561
- lin-59 (putative histone-lysine N-methyltransferase lin-59): involved in, IMP PMID:10511553
- sup-36 (SUPpressor): involved in, IGI with lin-35, pha-1 PMID:15196946; IGI with lin-35, ubc-18 PMID:15196946; IGI with pha-1, ubc-18 PMID:15196946
- sys-1 (Beta-catenin homolog sys-1): involved in, IGI with skn-1 PMID:25819561
- skn-1 (BZIP domain-containing protein;Protein skinhead-1): involved in, IMP PMID:1547503; IGI with rsa-2 PMID:25819561

Further genes annotated to more specific terms (27):
- ubc-18 (Ubiquitin-conjugating enzyme E2 ubc-18)
- mig-14 (Protein wntless homolog)
- mom-4 (Mitogen-activated protein kinase kinase kinase mom-4)
- apr-1 (Adenomatous polyposis coli protein;Adenomatous polyposis coli protein-related protein 1)
- mom-1 (Protein-serine O-palmitoleoyltransferase porcupine)
- mom-2 (Protein mom-2)
- gex-3 (Membrane-associated protein gex-3)
- lin-53 (putative histone-binding protein lin-53)
- let-653 (Protein let-653)
- let-418 (Protein let-418)
- toca-2 (Transducer of Cdc42-dependent actin assembly protein 2 homolog)
- sup-37 (C2H2-type domain-containing protein)
- wsp-1 (CRIB domain-containing protein)
- lin-37 (uncharacterized protein)
- hda-1 (Histone deacetylase 1)
- efl-1 (E2F/DP family winged-helix DNA-binding domain-containing protein)
- mig-5 (Segment polarity protein dishevelled homolog mig-5)
- lin-35 (Retinoblastoma-like protein homolog lin-35)
- src-1 (Tyrosine protein-kinase src-1)
- umps-1 (Orotidine 5'-phosphate decarboxylase)
- mes-1 (Protein mes-1)
- lin-36 (Protein lin-36)
- toca-1 (Transducer of Cdc42-dependent actin assembly protein 1 homolog)
- dsh-2 (DiSHevelled related)
- mom-5 (Protein mom-5)
- let-413 (PDZ domain-containing protein;Protein Scribble homolog let-413)
- wve-1 (WH2 domain-containing protein;Wiskott-Aldrich syndrome protein family member)

Identifier: GO:0048566
Parent terms: is a digestive tract development; is a embryonic organ development
Child terms with annotated genes: embryonic digestive tract morphogenesis (27); embryonic ectodermal digestive tract development (6)
